Gene list: TG(18:3(9Z,12Z,15Z)/20:3n6/22:6(4Z,7Z,10Z,13Z,16Z,19Z))
Species: Homo sapiens
Database: Harmonizome dataset HMDB Metabolites of Enzymes
Link: http://www.hmdb.ca/metabolites/HMDB55279
Set type: metabolite
Association: protein-metabolite associations by manual literature curation
Measurement: association by literature curation

Genes (34):
- DGAT1 (diacylglycerol O-acyltransferase 1)
- MTTP (microsomal triglyceride transfer protein)
- APOA4 (apolipoprotein A4)
- PLB1 (phospholipase B1)
- CD36 (CD36 molecule (CD36 blood group))
- DGAT2 (diacylglycerol O-acyltransferase 2)
- MGLL (monoglyceride lipase)
- CPT1A (carnitine palmitoyltransferase 1A)
- APOE (apolipoprotein E)
- APOA5 (apolipoprotein A5)
- PNPLA4 (patatin like domain 4, phospholipase and triacylglycerol lipase)
- LIPE (lipase E, hormone sensitive type)
- PNPLA3 (patatin like domain 3, 1-acylglycerol-3-phosphate O-acyltransferase)
- PNLIP (pancreatic lipase)
- APOC3 (apolipoprotein C3)
- CPT1B (carnitine palmitoyltransferase 1B)
- LIPC (lipase C, hepatic type)
- APOA1 (apolipoprotein A1)
- PNLIPRP1 (pancreatic lipase related protein 1)
- LPL (lipoprotein lipase)
- LIPG (lipase G, endothelial type)
- CEL (carboxyl ester lipase)
- LIPA (lipase A, lysosomal acid type)
- MOGAT1 (monoacylglycerol O-acyltransferase 1)
- CETP (cholesteryl ester transfer protein)
- PNLIPRP2 (pancreatic lipase related protein 2 (gene/pseudogene))
- MOGAT2 (monoacylglycerol O-acyltransferase 2)
- MOGAT3 (monoacylglycerol O-acyltransferase 3)
- LIPF (lipase F, gastric type)
- SLC27A1 (solute carrier family 27 member 1)
- CES1 (carboxylesterase 1)
- CPT2 (carnitine palmitoyltransferase 2)
- APOB (apolipoprotein B)
- P4HB (prolyl 4-hydroxylase subunit beta)
